T8 nucleus pulposus
Mus musculus, Alliance of Genome Resources curated wild-type expression

Identifier: EMAPA:19512
Parent terms: is a nucleus pulposus; part of T8 intervertebral disc
Aspect: anatomical structure

Genes expressed here (2):
- Cdh2 (cadherin 2): (TS23, RNA in situ) PMID:21267068
- Eif2b1 (eukaryotic translation initiation factor 2B, subunit alpha): (TS23, RNA in situ) PMID:21267068
